anion homeostasis
Homo sapiens, Harmonizome dataset GO Biological Process Annotations 2015

Any process involved in the maintenance of an internal steady state of anions within an organism or cell. (Gene Ontology, GO_0055081)

Link: http://amigo.geneontology.org/amigo/term/GO:0055081
Set type: biological process

Genes (41):
- DGAT1 (diacylglycerol O-acyltransferase 1)
- SLC34A3 (solute carrier family 34 member 3)
- APOE (apolipoprotein E)
- ABCC2 (ATP binding cassette subfamily C member 2)
- LIPG (lipase G, endothelial type)
- PRKAA2 (protein kinase AMP-activated catalytic subunit alpha 2)
- SLC34A2 (solute carrier family 34 member 2)
- CACNA1A (calcium voltage-gated channel subunit alpha1 A)
- ANGPTL3 (angiopoietin like 3)
- SLC66A1 (solute carrier family 66 member 1)
- CA12 (carbonic anhydrase 12)
- PRKAA1 (protein kinase AMP-activated catalytic subunit alpha 1)
- LYST (lysosomal trafficking regulator)
- GCM2 (GCM transcription factor 2)
- TBXAS1 (thromboxane A synthase 1)
- OTC (ornithine transcarbamylase)
- MLXIPL (MLX interacting protein like)
- HNF4A (hepatocyte nuclear factor 4 alpha)
- INS (insulin)
- FASLG (Fas ligand)
- CPS1 (carbamoyl-phosphate synthase 1)
- ABCG1 (ATP binding cassette subfamily G member 1)
- NHERF1 (NHERF family PDZ scaffold protein 1)
- GPAM (glycerol-3-phosphate acyltransferase, mitochondrial)
- SFRP4 (secreted frizzled related protein 4)
- ABCA1 (ATP binding cassette subfamily A member 1)
- GOT1 (glutamic-oxaloacetic transaminase 1)
- SLC34A1 (solute carrier family 34 member 1)
- DGAT2 (diacylglycerol O-acyltransferase 2)
- APOA1 (apolipoprotein A1)
- RNLS (renalase, FAD dependent amine oxidase)
- FABP3 (fatty acid binding protein 3)
- ENPP1 (ectonucleotide pyrophosphatase/phosphodiesterase 1)
- CETP (cholesteryl ester transfer protein)
- CKB (creatine kinase B)
- XBP1 (X-box binding protein 1)
- TFAP2B (transcription factor AP-2 beta)
- SIRT1 (sirtuin 1)
- POLD1 (DNA polymerase delta 1, catalytic subunit)
- FGFR4 (fibroblast growth factor receptor 4)
- FGF23 (fibroblast growth factor 23)
